# E2f4 (E2F transcription factor 4)

Organism: Mus musculus
Source: DoRothEA
Confidence scale: A (highest, curated) to E (lowest, predicted from motifs or co-expression)

Confidence A, negative mode of regulation (13):
- Brca1 (breast cancer 1, early onset)
- E2f1 (E2F transcription factor 1)
- Ikbkg (inhibitor of kappaB kinase gamma)
- Katnal1 (katanin p60 subunit A-like 1)
- Luc7l (Luc7-like)
- Mcm10 (minichromosome maintenance 10 replication initiation factor)
- P4ha2 (procollagen-proline, 2-oxoglutarate 4-dioxygenase (proline 4-hydroxylase), alpha II polypeptide)
- Pclaf (PCNA clamp associated factor)
- Plk1 (polo like kinase 1)
- Pparg (peroxisome proliferator activated receptor gamma)
- Rad51 (RAD51 recombinase)
- Topbp1 (topoisomerase (DNA) II binding protein 1)
- Ttk (Ttk protein kinase)

Confidence A, positive mode of regulation (221):
Actg1 Actr5 Adarb1 Aldh5a1 Anapc15 Anapc15-ps Anln Antkmt Aprt Asf1b Aurkb Bach1 Bard1 Bcl11a Birc5 Bora Bub3 Calm1 Calr Cav1 Cbx5 Ccna2 Ccnb1 Ccnd1 Cdc25a
Cdc25c Cdc37l1 Cdc45 Cdc6 Cdca4 Cdca7 Cdk1 Cdk2 Cdkn2c Cdt1 Cenpe Cenpo Cfap20 Chek1 Cib2 Cks2 Creg1 Cse1l Cth Cutc Cux1 Cyp27b1 Dbf4 Ddx11 Derl2
Dhfr Dhps Drosha Dut E2f2 E2f3 E2f8 Eif2b2 Eif4h Epas1 Exosc9 Fancc Fbxo5 Fdft1 Fen1 Foxm1 Fst Gabpa Gadd45a Gins1 Gmnn Gnas Gnptg Gpank1 H2az1
H2bc21 Haghl Hcfc1 Hltf Hmgb1 Hmgb3 Hmmr Hnrnpd Id3 Ifnar2 Insig1 Itgb3bp Jun Kdm6a Khdrbs1 Klf10 Klhl21 Lgals1 Lin54 Mad2l1 Map3k5 Map3k7 Mapre1 Mbp Mcm3
Mcm5 Mcm6 Mcm7 Mcm8 Mettl3 Mfap1a Mfap1b Mims2 Mki67 Mlh1 Msh2 Mthfd1 Mybl2 Myc Mycl Nap1l4 Nasp Ndc80 Nek2 Nfe2l1 Nfkb2 Npat Nucleolin Nusap1 Nxt1
Ogfr Orc1 Park7 Pcna Pcnt Pdxk Pdxp Pgrmc1 Pigq Pim2 Pkn2 Plcg1 Plk4 Plscr1 Plscr1l1 Plscr2 Pola2 Pold1 Pold2 Pole2 Polr2d Ppia Prc1 Prim2 Prkcsh
Prpsap1 Prr11 Ptgs2 Rabif Rad54l Rb1 Rbbp5 Rbl1 Recql Rel Rfc2 Rfc3 Rfc4 Ripk2 Rpa3 Rps15 Rps4x Rps6 Rps8 Rrm1 Saysd1 Sfpq Sh3bgr Sirpa Sirpb1a
Sirpb1b Sirpb1c Skp1 Slc25a14 Slc25a4 Slc2a13 Slc35f6 Slc44a4 Slco4a1 Smarca4 Smarca5 Smc2 Smc4 Sp1 Srpra Srrm2 Ss18l1 Stam Stmn1 Suv39h1 Suz12 Tert Tfam Tfrc Thop1
Tk1 Tmpo Top1 Top2a Traf2 Tsnax Tyms Ube2c Umps Ung Usp25 Uxt Vars2 Vcp Vps4a Wdr76 Wee1 Xrcc2 Ybx3 Ywhah Zfp36l1
